Transcription factor: IRF2 (interferon regulatory factor 2)
Species: Homo sapiens
Database: ChEA3 tissue library, liver
Content: genes co-expressed with the factor in samples of this tissue

Co-expressed genes (300):
GIMAP8, EVI2B, NMI, GIMAP2, GIMAP4, SLC40A1, TLR1, GMFG, CASP1, FAXDC2, TIPE2, EHD3, PTGR3, CETP, FYB1, SLC9A9, TMEM140, CREBRF, GIMAP5, CNST, EVI2A, RP11-632K20.7, LDLRAP1, CTSS, CRBN,
EIF4E3, C1orf162, BTN3A2, CEACAM21, PSMB8, CCR2, PGRMC1, LST1, MS4A6A, PPM1K, IKZF5, CLEC12A, RAB8A, WIPF1, PCMTD1, GASK1A, MS4A1, TASL, F8, CCR7, AIG1, THEMIS, PLA2G12A, GGTA1P, LRRC28,
C6orf62, PCGF5, GIMAP1, CLEC2B, GIMAP7, AIF1, TBC1D15, UBE2B, SIGLEC7, P2RY13, ASB8, P2RY10, NXT2, ZBTB14, MNDA, RP13-93L13.2, DERA, PIK3CG, ZNF680, SP110, CD28, FLI1, YPEL5, SAMHD1, ANKRD55,
CDC42SE2, TRAT1, ETFRF1, CD226, MYD88, CD300C, IGSF6, SH3BGRL2, HDIP1, SLC18A2, GUCY1B1, NAPSB, ZMYND12, CD86, SP100, RAB12, CARD16, FCER1G, PTPN18, MAPRE2, MS4A7, MFAP3L, DOK2, TMEM71, PIP4K2A,
LCP2, FGL2, TTC33, ING3, CLEC10A, FCER2, FCGR3B, TLK1, PLEK, LYPLAL1, SIRPB1, RAPGEF4, KCNA3, GPSM3, CD4, RAB37, FBXO48, CARD8, GRB14, VAMP7, ETFBKMT, OSTF1, CREBL2, NDUFA5, RNF168,
CCDC28A, CA13, ABI1, WHAMMP2, MBP, VAMP4, GPR18, ECT2L, TRAPPC3L, RD3L, DPYD, NCOA4, MBNL1, CFAP161, CMAHP, DCLRE1A, SPOP, CD52, LYRM1, PBLD, B2M, MAX, CXCR2P1, ZNF438, CBR4,
PPM1A, P2RY12, CD84, CCL5, ZNF429, FERMT3, SLA2, GNG11, UBE2W, PATL2, ARID4A, RGS18, LPAR6, ARHGDIB, KIF28P, HLA-E, NMRK1, TCEANC, CD1C, LY86, NT5C3A, CTSO, MAP3K5, MIER1, TCL1A,
DCK, MARCKSL1P2, NAT8B, CPED1, CCR1, ACSM3, TMEM131L, LRRK2, AKAP19, WHAMMP3, CAVIN2, PVALB, ITM2A, RP11-44F14.1, SATB1, RUBCNL, CD40, CRHBP, CD1D, MFSD1, SELL, TBPL1, LMOD3, DAZAP2, NFIA,
CD300LF, GNGT2, GRAP, GP1BA, ETFA, TLR5, CA2, BIN2, ENKUR, ALDH8A1, AC006509.7, CRYL1, CMPK1, CYBB, CD40LG, IRAG2, MLH3, ARL6IP5, BET1, LRRC2, CXCR2, MEF2C, N4BP2L1, TBXA2R, CPNE8,
RP11-628J14.1, ESAM, CLEC4A, DAPP1, PRIMPOL, HEPACAM, MARCHF2, KCNJ2, TBXAS1, MTFR1L, ACRBP, CLEC4G, SH3BGRL, DYTN, SRSF6, NPL, TTC7B, HVCN1, LAT, FRMD4B, HCLS1, LY6G5C, CPNE5, MARCHF1, LYN,
DNM3, OIT3, MOB3C, E2F6P4, STX11, NT5C3AP1, GBP4, PTP4A2P2, UBA7, PTCRA, TUBB1, MSR1, ADH6, TEX14, PPBPP2, SLC38A4, SLC46A3, RCBTB2, QTMAN, PDE6H, GPR55, BANK1, GRAP2, BLOC1S5, ZFAND1,
SNX10, SWT1, FAM81B, AC000367.1, MAP4K1, FBXL4, CCDC7, LOC100421166, RMND5A, WBP2, TTPA, RP3-499B10.3, TRAC, MCTP1, RMDN2, CCR5, CMTM6, FCN1, FCRL1, BEND2, DDX11L1, IQGAP2, RCSD1, NAAA, DENND1B
